Phenotype: lethal (part 8 of 15)
Species: Drosophila melanogaster
Database: FlyBase phenotype annotations (phenotypic class, or the anatomical structure affected)
Description: A phenotype of a population that is the death of all animals in that population at some stage or stages prior to becoming a mature adult, where mature is defined as after adult stage A3 (FBdv:00006012).
Identifier: FBcv:0000351
Parent terms: is a increased mortality during development
Child terms with annotated genes: lethal - all die before end of P-stage (2703)
Aspect: phenotypic class
Further genes annotated only to more specific terms: 1184

Genes whose perturbation gives this phenotype, continued:
- l(3)63Bb: l(3)63Bb<6> (recessive) PMID:1916243; l(3)63Bb<4> (recessive) PMID:1916243; l(3)63Bb<8> (recessive) PMID:1916243; 5 more
- holn1: holn1<c07150> PMID:22140578; holn1<LL07287> PMID:22140578
- l(1)B.8: l(1)B.8<B.8> (recessive) PMID:12324962
- l(2)SH1923: l(2)SH1923<SH1923> (recessive)
- l(3)S095708: l(3)S095708<S095708> (recessive) PMID:9409831
- 2L0944: 2L0944<2L0944> (recessive) PMID:17603107
- l(3)S091603: l(3)S091603<S091603> (recessive) PMID:9409831
- l(2)SH1851: l(2)SH1851<SH1851> (recessive)
- l(2)GPMG-6: l(2)GPMG-6<1> (recessive) PMID:9286681
- l(3)04679: l(3)04679<04679> (recessive) PMID:9584098
- 2L1540: 2L1540<2L1540> (recessive) PMID:17603108
- l(3)64Cd: l(3)64Cd<6-3> (recessive) PMID:8849893; l(3)64Cd<6-5> (recessive) PMID:8849893; l(3)64Cd<5-3> (recessive) PMID:8849893; 1 more
- inaE (inactivation no afterpotential E): inaE<xl18> (recessive) PMID:18579079; inaE<xl15> (recessive) PMID:18579079
- l(2)SH0042: l(2)SH0042<SH0042> (recessive)
- l(2)SH0728: l(2)SH0728<SH0728> (recessive)
- l(2)SH2345: l(2)SH2345<SH2345> (recessive)
- caz: caz<5g11> (recessive); caz<8b> (recessive)
- btl: btl<S084401> (recessive); btl<S084401> (recessive) PMID:9409831; btl<LG18> (recessive) PMID:1325393; 21 more
- l(3)R70: l(3)R70<1> (recessive) PMID:825718
- E(ro<DOM>)1801: E(ro<DOM>)1801<2796> (recessive) PMID:11063695; E(ro<DOM>)1801<1801> (recessive) PMID:11063695
- E(To)5 (E(To)5): E(To)5<5> (recessive) PMID:11454766
- l(1)K4: l(1)K4<1> (recessive)
- l(3)S084308b: l(3)S084308b<S084308b> (recessive) PMID:9409831
- l(2)SH0336: l(2)SH0336<SH0336> (recessive)
- M(3)63B: M(3)63B<2> (recessive) PMID:1916243; M(3)63B<1> (recessive) PMID:1916243
- l(3)S000417c: l(3)S000417c<S000417c> (recessive) PMID:9409831
- l(2)SH0355: l(2)SH0355<SH0355> (recessive)
- l(2)SH0561: l(2)SH0561<SH0561> (recessive)
- Shark: Shark<1> (recessive) PMID:10498683; Shark<2> (recessive) PMID:14602681; Shark<1> (pupal stage, recessive) PMID:10716948; 1 more
- l(1)I33e16: l(1)I33e16<1>
- hd: hd<Fk> (recessive); hd<γ2> PMID:15854909; hd<Ff> PMID:28942426; 1 more
- l(2)09851: l(2)09851<S359> (recessive) PMID:22192913; l(2)09851<09851> (recessive) PMID:10471706; l(2)09851<k08138> (recessive); 2 more
- l(3)rQ197: l(3)rQ197<rQ197> (recessive) PMID:10471706; l(3)rQ197<rQ197> (recessive)
- l(2)k09035: l(2)k09035<k09035> (recessive)
- pit: pit<10> (recessive) PMID:9716523
- l(2)03055: l(2)03055<03055> (recessive) PMID:10471706; l(2)03055<03055> (recessive) PMID:9584098
- gcm: gcm<ΔP3> (recessive) PMID:7553843; gcm<ΔP2> (recessive) PMID:7553843; gcm<ΔP10> (recessive) PMID:7553843; 11 more
- l(3)S077801: l(3)S077801<S077801> (recessive) PMID:9409831
- l(1)1EFa: l(1)1EFa<4>
- gnu: gnu<305> (maternal effect, recessive); gnu<305> (maternal effect, recessive) PMID:12465624; gnu<305> (maternal effect) PMID:1913810; 2 more
- Pka-C1: Pka-C1<C4> PMID:10467582; Pka-C1<C4> PMID:8391504; Pka-C1<E95> (recessive) PMID:7867064; 62 more
- l(3)R4: l(3)R4<1> (recessive) PMID:825718
- l(3)S043901b: l(3)S043901b<S043901b> (recessive) PMID:9409831
- l(1)2Ec: l(1)2Ec<D3.36.6> (recessive) PMID:1996129
- l(2)k07160: l(2)k07160<k07160> (recessive) PMID:9491068
- l(2)SH0369: l(2)SH0369<SH0369> (recessive)
- l(3)84Ec: l(3)84Ec<1> PMID:1901816
- l(3)DJ688: l(3)DJ688<DJ688> (recessive)
- l(1)G0006: l(1)G0006<G0006> (recessive)
- Invadolysin: Invadolysin<4Y7> PMID:15557119
- sktl: sktl<k02517> (recessive) PMID:9491068; sktl<k02517> (recessive) PMID:10471706; sktl<k13706> (recessive); 5 more
- l(2)k06407 (lethal (2) k06407): l(2)k06407<k06407> (recessive) PMID:9093851
- l(2)SH0656: l(2)SH0656<SH0656> (recessive)
- tud: tud<1> (maternal effect, recessive) PMID:1935684; tud<unspecified> (maternal effect, recessive)
- l(3)65ACc: l(3)65ACc<A75> (recessive) PMID:7828848; l(3)65ACc<A85> (recessive) PMID:7828848
- l(1)N4: l(1)N4<1> (recessive)
- l(2)SH0526: l(2)SH0526<SH0526> (recessive)
- l(2)c00221: l(2)c00221<c00221> (recessive) PMID:14981521
- l(1)29: l(1)29<29> (recessive)
- dbl: dbl<1> (recessive) PMID:6276672
- l(1)10Bl: l(1)10Bl<1> (recessive); l(1)10Bl<2> (recessive); l(1)10Bl<3> (recessive)
- l(2)R89: l(2)R89<R89> (recessive) PMID:10581287
- l(2)SH1671: l(2)SH1671<SH1671> (recessive)
- l(1)TK113: l(1)TK113<1> (recessive) PMID:1516819
- l(3)S088712b: l(3)S088712b<S088712b> (recessive) PMID:9409831
- l(3)psg24: l(3)psg24<psg24> (recessive) PMID:24170736
- O-fut1: Ofut1<SH2260> (recessive)
- l(2)k09201: l(2)k09201<k09201> (recessive)
- MED20: MED20<C6R20> (recessive)
- l(1)72 (lethal (1) 72): l(1)72<MR> (recessive) PMID:6815525
- l(1)1EFe: l(1)1EFe<5>
- l(2)GPMG-18: l(2)GPMG-18<1> (recessive) PMID:9286681
- l(3)02094: l(3)02094<02094> (recessive); l(3)02094<02094> (recessive) PMID:10471706; l(3)02094<03042> (recessive) PMID:10471706; 1 more
- l(2)SH0263: l(2)SH0263<SH0263> (recessive)
- pwn: pwn<1> PMID:8224812
- l(2)SH0659: l(2)SH0659<SH0659> (recessive)
- Dad: Dad<P1883> (recessive) PMID:11290303; Dad<j1E4> (recessive) PMID:10471706
- l(3)neo51 (lethal (3) neo51): l(3)neo51<1> (recessive) PMID:2830671
- dysc: dysc<MI02729> PMID:25824290
- hum: hum<3> (recessive) PMID:8224812; hum<4> (recessive) PMID:8224812; hum<2> (recessive) PMID:8224812; 2 more
- l(3)S024106: l(3)S024106<S024106> (recessive) PMID:9409831
- l(1)36: l(1)36<36> (recessive)
- Syx13: Syx13<01470> (recessive); Syx13<01470> (recessive) PMID:10471706
- l(1)MZ14: l(1)MZ14<1> (recessive)
- l(2)s1878: l(2)s1878<s1878> (recessive) PMID:10471706; l(2)s1878<s1878> (recessive); l(2)s1878<rN173> (recessive) PMID:10471706; 1 more
- l(1)291-82: l(1)291-82<1> (recessive) PMID:17246887
- osa: osa<1> (embryonic stage, recessive) PMID:9895321; osa<2> (embryonic stage, recessive) PMID:9895321; osa<2> (embryonic stage, recessive, rescuable maternal effect) PMID:9895321; 24 more
- stnA: stnA<12>; stnA<1> PMID:3104567; stnA<VE814> PMID:3104567; 13 more
- l(3)S008224: l(3)S008224<S008224> (recessive) PMID:9409831; l(3)S008224<S008224> (recessive)
- Gpdh1: Gpdh1<ACyg8> (recessive) PMID:1901304; Gpdh1<ACb62> (recessive) PMID:1901304; Gpdh1<ACyg83> (recessive) PMID:1901304; 2 more
- l(1)6Eb: l(1)6Eb<2> (recessive) PMID:17246118
- CCT7: CCT7<CA07228> PMID:17194782
- ari-1: ari-1<1199> PMID:2116353; ari-1<3747> PMID:21900267; ari-1<3747> (pupal stage, recessive) PMID:10880484; 1 more
- l(3)neo12: l(3)neo12<1> (recessive) PMID:2830671
- l(3)63Fa: l(3)63Fa<D9> (recessive) PMID:7789770; l(3)63Fa<D9> (recessive)
- Tsp74F (Tetraspanin 74F): Tsp74F<1> (maternal effect) PMID:23068610
- l(4)B6-C1 (lethal (4) B6-C1): l(4)B6-C1<B6-C1> (recessive) PMID:15466427
- l(1)2Dg: l(1)2Dg<1> (recessive)
- Mow (Modifier of white): Mow<EMS> (recessive) PMID:9747711
- l(2)k08306: l(2)k08306<k08306> (recessive)
- l(2)51Db (lethal (2) 51Db): l(2)51Db<l11> PMID:2249762; l(2)51Db<l8> PMID:2249762
- x16: x16<GS16784> PMID:31292260; x16<k00230> (recessive) PMID:10471706; x16<k00230> (recessive) PMID:9491068
- C1GalTA: C1GalTA<2.1> (recessive) PMID:18985719
- Cdep: Cdep<MI12769-FF.GT-mCh> (recessive) PMID:28561736
- l(2)k06003: l(2)k06003<k06003> (recessive)
- l(2)60Ag: l(2)60Ag<At-3> (recessive)
- l(3)R102: l(3)R102<1> (recessive) PMID:825718
- l(3)S044601: l(3)S044601<S044601> (recessive)
- Prosbeta1 (Proteasome beta1 subunit): Prosβ1<05070> (recessive) PMID:10471706; Prosβ1<05070> (recessive)
- l(2)SH2245: l(2)SH2245<SH2245> (recessive)
- l(3)S079304b: l(3)S079304b<S079304b> (recessive) PMID:9409831
- l(1)4Fa: l(1)4Fa<e8B> (recessive) PMID:1551576; l(1)4Fa<d12C> (recessive) PMID:1551576
- l(3)S094503: l(3)S094503<S094503> (recessive) PMID:9409831
- l(3)05218: l(3)05218<05218> (recessive) PMID:10471706
- gd: gd<4> (maternal effect); gd<6> (maternal effect); gd<7> (maternal effect); 4 more
- baz: baz<FA50> PMID:20833361; baz<G0484> (larval stage); baz<G0484> (recessive); 4 more
- l(3)SH159: l(3)SH159<SH159> (recessive)
- Dcr-2: Dcr-2<L811fsX> (recessive) PMID:16809489
- l(2)04012a: l(2)04012a<04012a> (recessive) PMID:10471706; l(2)04012a<04012a> (recessive) PMID:9584098; l(2)04012a<04012a> PMID:11782408
- bumpel: bumpel<3.1.Tag:V5> PMID:34897385
- Smurf: Smurf<15C> (rescuable maternal effect) PMID:11703946
- l(1)1Fa: l(1)1Fa<1> PMID:8510653
- IleRS: IleRS<C62> (recessive) PMID:16749923; IleRS<00827> (recessive) PMID:7643388; IleRS<00827> (recessive) PMID:10471706; 2 more
- l(1)815-3: l(1)815-3<815-3> (recessive)
- l(3)SH082: l(3)SH082<SH082> (recessive)
- l(3)89Ea: l(3)89Ea<M251> (recessive); l(3)89Ea<M182> (recessive); l(3)89Ea<1> (recessive); 5 more
- porin: porin<k05123> (recessive) PMID:12207222; porin<k08405> (recessive) PMID:10471706; porin<k05123> (recessive); 3 more
- Rap2l: Rap2l<SH0581> (recessive)
- l(2)SH1756: l(2)SH1756<SH1756> (recessive)
- 30-1: 30-1<30-1> (recessive) PMID:12930750
- Synj (Synaptojanin): Synj<2> (recessive) PMID:14622578; Synj<1> (recessive) PMID:14622578
- l(3)95BCb: l(3)95BCb<F11.5> (recessive)
- l(2)SH0206: l(2)SH0206<SH0206> (recessive)
- l(3)08724: l(3)08724<08724> (recessive)
- l(1)16ACa: l(1)16ACa<12-106> (recessive)
- fs(1)M24: fs(1)M24<2> (rescuable maternal effect); fs(1)M24<3> (rescuable maternal effect); fs(1)M24<1> (rescuable maternal effect)
- 2L2269: 2L2269<2L2269> (recessive) PMID:17603107
- l(3)SCEI-2: l(3)SCEI-2<SCEI-2> (recessive) PMID:10388822
- l(1)10Ak: l(1)10Ak<V200> (recessive)
- stoc: stoc<3R-37-12> (embryonic stage, germline clone, non-rescuable maternal effect, recessive); stoc<3R-37-12> (embryonic stage, germline clone, non-rescuable maternal effect, recessive) PMID:15166158; stoc<3R-37-12> (embryonic stage, non-rescuable maternal effect) PMID:15166158
- Atx2: Atx2<06490> (recessive); Atx2<06490> (recessive) PMID:12524342; Atx2<EP3022> (recessive) PMID:12524342; 1 more
- baf (barrier to autointegration factor): baf<1> (recessive) PMID:12902403
- l(2)SH0892: l(2)SH0892<SH0892> (recessive)
- l(2)SH1586: l(2)SH1586<SH1586> (recessive)
- l(2)SH1315: l(2)SH1315<SH1315> (recessive)
- l(2)k08307: l(2)k08307<k08307> (recessive) PMID:9491068
- neb: neb<s4158> (recessive); neb<k03903> (maternal effect, recessive) PMID:9230081; neb<CB04551> PMID:17194782; 13 more
- l(3)02634: l(3)02634<02634> (recessive)
- l(3)93Dg: l(3)93Dg<2> (recessive) PMID:17246190; l(3)93Dg<1> (recessive) PMID:17246190
- l(2)CA5: l(2)CA5<LT3> (recessive); l(2)CA5<HG34> (recessive)
- l(1)MZ6: l(1)MZ6<1> (recessive)
- Calr: Calr<S114307> (recessive) PMID:9409832; Calr<EP834> (recessive) PMID:12756487; Calr<s20-1> (recessive) PMID:14508319; 1 more
- Mtr4: Mtr4<k14423> PMID:10471707; Mtr4<k14423> (recessive); Mtr4<k14423> (recessive) PMID:10471706; 2 more
- l(3)SH010: l(3)SH010<SH010> (recessive)
- l(1)G0419: l(1)G0419<G0419> (prepupal stage); l(1)G0419<G0419> (recessive); l(1)G0419<G0419> (pupal stage)
- l(1)G0024: l(1)G0024<G0024> (recessive)
- br (broad): br<npr-3> (recessive) PMID:8150208; br<npr-3> (recessive) PMID:1903118; br<28> (recessive) PMID:2106669; 64 more
- l(3)84Fc: l(3)84Fc<1> PMID:1901816
- U2af50: U2af50<XR26> (recessive) PMID:9531538; U2af50<XR15> (heat sensitive) PMID:15200955; U2af50<9-21> (recessive); 2 more
- Xbp1: Xbp1<CB02061> PMID:17194782; Xbp1<k13803> (recessive) PMID:10471706; Xbp1<k13803> (recessive) PMID:9491068; 1 more
- l(3)S089004: l(3)S089004<S089004> (recessive); l(3)S089004<S089302> (recessive) PMID:9409831; l(3)S089004<S089302> (recessive)
- l(2)57Ae (lethal (2) 57Ae): l(2)57Ae<3> PMID:2249760; l(2)57Ae<8> PMID:2249760; l(2)57Ae<7> PMID:2249760; 5 more
- CE2-3: CE2-3<unspecified> (recessive) PMID:12019233
- dac: dac<P> (recessive); dac<P> (recessive) PMID:10471706
- l(3)87ABa: l(3)87ABa<28A> (recessive) PMID:1655566
- l(3)84Fg: l(3)84Fg<K16> PMID:1901816; l(3)84Fg<K6> PMID:1901816
- l(3)S057806: l(3)S057806<S057806> (recessive) PMID:9409831; l(3)S057806<S057806> (recessive)
- crt: crt<2> (recessive) PMID:2499512
- Gug: Gug<Eal15> (recessive) PMID:16624911; Gug<3L-22-3> (recessive); Gug<03928> (recessive) PMID:10471706; 6 more
- drk: drk<14-7> PMID:30610177; drk<CB02974> PMID:17194782; drk<ΔP24> PMID:30610177; 15 more
- l(3)87Eg: l(3)87Eg<1>; l(3)87Eg<4>; l(3)87Eg<6>; 11 more
- Su(w[a])B2 (Suppressor of white-apricot B on 2): Su(w<a>)B2<1> (recessive)
- l(3)C101: l(3)C101<E133> (recessive) PMID:10978286; l(3)C101<C101> (recessive) PMID:10978286
- EcR: EcR<A483T> (recessive, heat sensitive) PMID:10757764; EcR<R320H> (recessive) PMID:9413987; EcR<A483T> PMID:19342482; 39 more
- l(2)SH0204: l(2)SH0204<SH0204> (recessive)
- l(3)neo44: l(3)neo44<1> (recessive) PMID:2830671
- l(2)s4831: l(2)s4831<s4831> (recessive) PMID:10471706
- mtSSB: mtSSB<S004613> (recessive) PMID:9409831; mtSSB<S004613> (recessive) PMID:11294889
- l(3)S022564: l(3)S022564<S022564> (recessive)
- l(3)7-19: l(3)7-19<1> (recessive) PMID:8208247
- l(3)68Be: l(3)68Be<5> (recessive) PMID:3082712; l(3)68Be<3> (recessive) PMID:3082712; l(3)68Be<9> (recessive) PMID:3082712; 7 more
- l(1)HF326 (lethal (1) HF326): l(1)HF326<HF326> (recessive) PMID:6327461
- Pdk1: Pdk1<S462> (recessive) PMID:22192913; Pdk1<BG02759> PMID:22530061; Pdk1<5> (recessive) PMID:11752451
- Hmbs: Hmbs<CA07460> PMID:17194782; Hmbs<j4E3> (recessive) PMID:10471706; Hmbs<03544> (recessive) PMID:9584098; 5 more
- tho2: tho2<macadamia-46.3> PMID:23450845; tho2<macadamia-27.7> PMID:23450845; tho2<macadamia-26.3> PMID:23450845; 2 more
- exd: exd<EM50> (recessive); exd<EM50> (recessive) PMID:8943042; exd<EM5> (recessive) PMID:8943042; 7 more
- fs(2)A2: fs(2)A2<7-1110> (maternal effect, recessive) PMID:4363796; fs(2)A2<6-578> (maternal effect, recessive) PMID:4363796; fs(2)A2<7-1096> (maternal effect, recessive) PMID:4363796; 4 more
- l(2)45Ai: l(2)45Ai<k00116> (recessive) PMID:10471706; l(2)45Ai<k00413> (recessive); l(2)45Ai<k00413> (recessive) PMID:10471706; 1 more
- tgo: tgo<J68> (recessive) PMID:8060613; tgo<2> (recessive) PMID:9409674; tgo<3> (recessive) PMID:9409674; 2 more
- ChAT: ChAT<ts1> (recessive, heat sensitive) PMID:7751926; ChAT<ts2> (recessive, heat sensitive) PMID:8815444; ChAT<ts1> (adult stage, recessive, heat sensitive) PMID:7751926; 3 more
- Nrd1: Nrd1<PG48> (recessive) PMID:11744370
- l(2)46Dc: l(2)46Dc<34> PMID:8056304
- l(1)G0182: l(1)G0182<G0182> (recessive)
- VhaAC45 (Vacuolar H[+] ATPase AC45 accessory subunit): VhaAC45<SH1634> (recessive)
- l(1)ESHS11: l(1)ESHS11<1> (recessive) PMID:3923338
- l(3)S007902: l(3)S007902<S007902> (recessive)
- l(2)57Ac: l(2)57Ac<4> PMID:2249760; l(2)57Ac<27> PMID:2249760; l(2)57Ac<15> PMID:2249760; 2 more
- mgg: mgg<17C> (P-stage, recessive) PMID:1551578; mgg<1E> (first instar larval stage, recessive) PMID:1551578; mgg<21D> (maternal effect) PMID:1551578; 16 more
- Src64B: Src64B<hs.2sev> (heat sensitive) PMID:8378088; Src64B<Δ540.hs.2sev> (heat sensitive) PMID:8378088; Src64B<ko> PMID:26901416
- l(1)2Ea: l(1)2Ea<10>; l(1)2Ea<9>; l(1)2Ea<11> (recessive); 7 more
- l(3)S123713: l(3)S123713<S123713> (recessive) PMID:9409831
- ph-d: ph-d<k> (recessive) PMID:3928431; ph-d<502>; ph-d<503> PMID:7896097; 4 more
- l(1)G0129: l(1)G0129<G0129> (recessive)
- odd: odd<rF111> (recessive) PMID:10471706; odd<rF111> (recessive); odd<01863> (recessive) PMID:10471706
- Trmt61: Trmt61<CHd5> (recessive); Trmt61<CHd3> (recessive); Trmt61<CHd6> (recessive); 4 more
- Trpml: Trpml<6> (recessive); Trpml<76BDi-2> PMID:16049108; Trpml<MI06307> PMID:25824290
- Imp: Imp<G0072> (recessive); Imp<KH3-4>; Imp<KH1-2>; 4 more
- l(2)45Aj: l(2)45Aj<3> (recessive) PMID:11973305
- l(2)SH1046: l(2)SH1046<SH1046> (recessive)
- mit(1)14: mit(1)14<1> (heat sensitive) PMID:3928429
- spin: spin<k07302> (recessive) PMID:9491068; spin<k02511> PMID:15998804; spin<k14705> (recessive) PMID:10471706; 10 more
- l(1)H30.1: l(1)H30.1<H30.1> (recessive) PMID:1379333
- Su(tor)2-3: Su(tor)2-3<361> (maternal effect, recessive) PMID:8384582; Su(tor)2-3<1> (maternal effect, recessive) PMID:8384582
- l(3)j2D5: l(3)j2D5<j2D5> (recessive) PMID:10471706; l(3)j2D5<j2D5> (recessive)
- sbm: sbm<PL5> (recessive) PMID:11744370
- l(2)k11328: l(2)k11328<k11328> (recessive) PMID:9491068; l(2)k11328<k11328> (recessive) PMID:10471706
- l(3)S103807b: l(3)S103807b<S103807b> (recessive) PMID:9409831
- l(1)G0268 (lethal (1) G0268): l(1)G0268<G0268> (recessive)
- ox: ox<107-2> (recessive) PMID:11102369
- l(1)24: l(1)24<24> (recessive)
- l(2)k06617: l(2)k06617<k06617> (recessive)
- l(3)S093909: l(3)S093909<S093909> (recessive)
- Hsc70-3: Hsc70-3<PG6> (recessive) PMID:11744370; Hsc70-3<G0407> (larval stage); Hsc70-3<G0407> (pharate adult stage); 16 more
- l(3)S134303: l(3)S134303<S134303> (recessive)
- E(sina)3 (Enhancer of seven in absentia 3): E(sina)3<K1> (recessive) PMID:7972125
- E(bx): E(bx)<ry122> (recessive) PMID:1849859
- l(1)83A: l(1)83A<MR> (recessive) PMID:6815525
- Mcm5: Mcm5<exc222> (recessive) PMID:17565942
- l(2)SH1749: l(2)SH1749<SH1749> (recessive)
- l(3)S119715 (lethal (3) S119715): l(3)S119715<S119715> (recessive); l(3)S119715<S119715> (recessive) PMID:9409831
- pr: pr<C4> (recessive) PMID:110316; pr<P1> (recessive) PMID:11238412
- l(1)G0076: l(1)G0076<G0076> (recessive); l(1)G0076<G0076> (pupal stage); l(1)G0076<G0076> (pharate adult stage)
- CS3-2: CS3-2<unspecified> (recessive) PMID:12019233
- l(1)FMa (lethal (1) FMa): l(1)FMa<unspecified> (recessive); l(1)FMa<1> (recessive) PMID:166020
- su(f): su(f)<4> (female, recessive) PMID:1355750; su(f)<26> (recessive) PMID:8436295; su(f)<26> (recessive) PMID:7592878; 31 more
- l(2)65C2 (lethal (2) 65C2): l(2)65C2<65C2> (recessive) PMID:10101121
- l(1)EA61: l(1)EA61<1> PMID:6479445; l(1)EA61<1> (recessive) PMID:2499512
- l(2)23AB4: l(2)23AB4<55.1> (recessive) PMID:8001779; l(2)23AB4<AD18> PMID:8100740; l(2)23AB4<T6> (recessive) PMID:8001779; 6 more
- l(2)NC133: l(2)NC133<NC133> (recessive)
- sick: Nav<MI08398-TG4.0> PMID:35218524
- l(3)76BDm: l(3)76BDm<L3809> (recessive) PMID:10471706; l(3)76BDm<L3809> (recessive); l(3)76BDm<L3809> PMID:31296556; 1 more
- feo: feo<1>; feo<F419>; feo<EA86>; 14 more
- l(2)KC-A: l(2)KC-A<EMS38> (recessive); l(2)KC-A<EMS93> (recessive)
- l(1)L15 (lethal (1) L15): l(1)L15<1> (recessive)
- l(1)1CDb: l(1)1CDb<28:76A> (recessive) PMID:3923338
- l(3)82Db: l(3)82Db<C781> (recessive)
- l(2)SH1897: l(2)SH1897<SH1897> (recessive)
- mle: mle<1> (male, heat sensitive) PMID:9507080; mle<subRBD2> (male limited) PMID:30649456; mle<1> (larval stage, male) PMID:14668373; 34 more
- l(1)16Fe: l(1)16Fe<1> PMID:1899228; l(1)16Fe<1> (recessive) PMID:9872957; l(1)16Fe<1> (recessive) PMID:8052239; 1 more
- l(2)B1: l(2)B1<1> (recessive) PMID:2838380
- l(1)G0285: l(1)G0285<G0285> (recessive)
- l(1)G0178: l(1)G0178<G0178> (recessive)
- l(1)adl15: l(1)adl15<1> (heat sensitive) PMID:17246331
- Camta: Camta<MI04570-TG4.1> (recessive) PMID:31344027
- Grip91: Grip91<G0122> (recessive); Grip91<1> (recessive) PMID:2499512
- l(3)85Da-2: l(3)85Da-2<1> (recessive) PMID:11784037; l(3)85Da-2<2> (recessive) PMID:11784037
- Fer1HCH: Fer1HCH<j10B4> (recessive) PMID:10471706; Fer1HCH<CA06503> (recessive) PMID:18355804; Fer1HCH<d00634> (recessive) PMID:18355804; 12 more
- l(3)S026915: l(3)S026915<S026915> PMID:16143620
- l(3)S145710a: l(3)S145710a<S106710> (recessive) PMID:9409831; l(3)S145710a<S145710a> (recessive); l(3)S145710a<S047906> (recessive) PMID:9409831
- l(1)I33f3-2: l(1)I33f3-2<1>
- l(1)MZ4: l(1)MZ4<1> (recessive)
- l(1)G0355: l(1)G0355<G0355> (pharate adult stage); l(1)G0355<G0355> (adult stage)
- Prim2: Prim2<L5> (recessive) PMID:10581285; Prim2<j10B2> (recessive); Prim2<j10B2> (recessive) PMID:10471706; 3 more
- shrb: shrb<k11201> (recessive); shrb<k11201> (recessive) PMID:10471706
- l(1)G0423: l(1)G0423<G0423> (pharate adult stage); l(1)G0423<G0423> (pupal stage)
- LIMK1: LIMK1<agn-ts3> (heat sensitive)
- l(?)rK270: l(?)rK270<rK270> (recessive) PMID:8798144
- l(3)CG3: l(3)CG3<4> (recessive) PMID:12137948
- Su(var)3-4: Su(var)3-4<6> (recessive); Su(var)3-4<unspecified> (recessive) PMID:2505058; Su(var)3-4<5> (recessive); 4 more
- l(2)23CDb: l(2)23CDb<A1-5> (recessive); l(2)23CDb<A3-2> (recessive)
- l(2)SH1218: l(2)SH1218<SH1218> (recessive)
- Kr-h1: Kr-h1<k05905> (larval stage, recessive) PMID:15031105; Kr-h1<k05905> (recessive) PMID:9491068; Kr-h1<k05905> (recessive) PMID:10772791; 15 more
- l(1)3PP4: l(1)3PP4<1> (recessive) PMID:2499512
- l(1)LB5: l(1)LB5<1> PMID:8510653
- l(3)91Fb: l(3)91Fb<5> (recessive) PMID:17246393; l(3)91Fb<6> (recessive) PMID:17246393; l(3)91Fb<4> (recessive) PMID:17246393
- l(3)86Fg: l(3)86Fg<S054907> (recessive) PMID:9409831; l(3)86Fg<S054907> (recessive)
- Mod(var)234: Mod(var)234<234> (recessive) PMID:11901117
- l(2)46Cn: l(2)46Cn<97-16> (recessive) PMID:7729689
- l(3)SH118: l(3)SH118<SH118> (recessive)
- l(1)8: l(1)8<1> (male, heat sensitive) PMID:97511
- l(2)SH2154: l(2)SH2154<SH2154> (recessive)
- brm: brm<10> (recessive) PMID:7916308; brm<19> PMID:7916308; brm<7> PMID:7916308; 30 more
- l(2)k05001 (lethal (2) k05001): l(2)k05001<k05001> (recessive) PMID:9491068
- ksr (kinase suppressor of ras): ksr<S-627> (recessive) PMID:8722784; ksr<j5E2> (recessive); ksr<j5E2> (recessive) PMID:16648592; 10 more
- l(3)96Ab: l(3)96Ab<299.1> (recessive) PMID:8889525
- Hem: Hem<03335> (recessive) PMID:7643388; Hem<03335> (recessive) PMID:10471706
- RhoGDI: RhoGDI<CB05226> PMID:17194782
- TBPH: TBPH<G2> PMID:28847811
- l(1)ESHS43 (lethal (1) ESHS43): l(1)ESHS43<1> (recessive) PMID:3923338
- l(3)S023637a: l(3)S023637a<S023637a> (recessive) PMID:9409831
- l(2)04535b: l(2)04535b<k14807> (recessive); l(2)04535b<k02710> (recessive); l(2)04535b<04535b> (recessive); 7 more
- PdL72A3: PdL72A3<PdL72A3> (recessive) PMID:11454765
- VGlut (Vesicular glutamate transporter): VGlut1<MI04979-GFSTF.2> PMID:25824290
- l(3)S023426 (lethal (3) S023426): l(3)S023426<S023426> (recessive) PMID:9409831; l(3)S023426<S023426> (recessive)
- TSG101 (Tumor susceptibility gene 101): TSG101<2> (somatic clone) PMID:17947427; TSG101<2> (pupal stage, somatic clone) PMID:16256744; TSG101<2> (first instar larval stage, recessive) PMID:16256744
- l(2)SH1715: l(2)SH1715<SH1715> (recessive)
- Sxl: Sxl<fPRJ2> (recessive) PMID:2015624; Sxl<f2593> (recessive); Sxl<fP7B0> (recessive) PMID:2015624; 49 more
- l(3)95Aa: l(3)95Aa<TnM2> (recessive) PMID:7635046
- l(3)84Eg: l(3)84Eg<4> PMID:1901816; l(3)84Eg<2> PMID:1901816; l(3)84Eg<6> PMID:1901816; 3 more
- l(2)SH1214: l(2)SH1214<SH1214> (recessive)
- l(2)k13604: l(2)k13604<k13604> (recessive)
- ubl: ubl<k03203> (recessive) PMID:10471706; ubl<k03203> (recessive)
- peo: peo<p112> PMID:8056304
- l(2)SH1616: l(2)SH1616<SH1616> (recessive)
- rapid-exhaustion: rapid-exhaustion<ts> (heat sensitive) PMID:17246331
- l(3)01010: l(3)01010<01010> (recessive); l(3)01010<01010> (recessive) PMID:10471706
- l(2)SH0755: l(2)SH0755<SH0755> (recessive)
- l(3)psg16: l(3)psg16<psg16> (recessive) PMID:24170736
- Letm1: Letm1<k10502> (recessive) PMID:10471706; Letm1<k10502> (recessive)
- l(2)SH0090: l(2)SH0090<SH0090> (recessive)
- 18w: 18w<Δ1-14> (recessive) PMID:7600965; 18w<Δ7-43> (recessive) PMID:7600965; 18w<Δ1-24> (recessive) PMID:7600965; 12 more
- l(2)k07713: l(2)k07713<k07713> (recessive); l(2)k07713<k07713> (recessive) PMID:10471706
- l(3)S041415: l(3)S041415<S041415> (recessive)
- l(2)SH0649: l(2)SH0649<SH0649> (recessive)
- l(3)82Fb (lethal (3) 82Fb): l(3)82Fb<2> (recessive); l(3)82Fb<1> (recessive)
- l(2)34Fc: l(2)34Fc<9> (recessive) PMID:408228; l(2)34Fc<6> (recessive); l(2)34Fc<6> (recessive) PMID:115744; 5 more
- l(1)7Fd: l(1)7Fd<3> (recessive) PMID:2499512
- l(2)k16801 (lethal (2) k16801): l(2)k16801<k16801> (recessive) PMID:10471706; l(2)k16801<k16801> (recessive)
- Branchlet: Branchlet<1> (recessive)
- l(1)9PP1: l(1)9PP1<1> (recessive) PMID:2499512; l(1)9PP1<1> (germline clone, maternal effect, recessive) PMID:2499512
- l(3)B29: l(3)B29<H26> (recessive) PMID:16749923; l(3)B29<B29> (recessive) PMID:16749923
- l(3)C80: l(3)C80<C80> (recessive) PMID:10978286; l(3)C80<I53> (recessive) PMID:10978286
- l(3)06465: l(3)06465<06465> (recessive)
- Sec61alpha: Sec61α<k04917> (embryonic stage) PMID:20112345; Sec61α<k04917> (recessive); Sec61α<00455a> (recessive); 10 more
- l(1)11Ba: l(1)11Ba<PG133> (recessive) PMID:11744370
- l(1)TK129: l(1)TK129<1> (recessive) PMID:1516819
- l(3)S048518: l(3)S048518<S048518> (recessive) PMID:9409831
- Phm: Phm<P(29)> (recessive) PMID:10993678; Phm<k07623> (recessive) PMID:9006979; Phm<k07623> (recessive) PMID:10471706; 2 more
- 2L3651: 2L3651<2L3651> (recessive) PMID:17603107
- 2L3328: 2L3328<2L3328> (recessive) PMID:17603108
- l(2)SH0199: l(2)SH0199<SH0199> (recessive)
- l(1)294-27: l(1)294-27<1> (recessive) PMID:17246887
- l(2)SH0032: l(2)SH0032<SH0032> (recessive)
- l(3)99DEa: l(3)99DEa<7-6> (recessive)
- 2L0439: 2L0439<2L0439> (recessive) PMID:17603107
- l(1)G0273: l(1)G0273<G0273> (larval stage); l(1)G0273<G0273> (prepupal stage); l(1)G0273<G0273> (pharate adult stage); 2 more
- l(3)73Aa (lethal (3) 73Aa): l(3)73Aa<9> (recessive) PMID:2118870; l(3)73Aa<12> (recessive) PMID:2118870; l(3)73Aa<1> (recessive) PMID:2118870; 13 more
- l(3)S121910b: l(3)S121910b<S121910b> (recessive); l(3)S121910b<S121910b> (recessive) PMID:9409831
- l(1)7Ci: l(1)7Ci<11-117> (recessive); l(1)7Ci<12-70> (recessive); l(1)7Ci<12-102> (recessive); 1 more
- l(2)k09104: l(2)k09104<k09104> (recessive)
- l(2)k03706: l(2)k03706<k03706> (recessive)
- Su(var)3-10: Su(var)3-10<unspecified> (recessive) PMID:2505058; Su(var)3-10<1> (recessive)
- l(3)93Da (lethal (3) 93Da): l(3)93Da<1> (recessive) PMID:17246190; l(3)93Da<5> (recessive) PMID:17246190; l(3)93Da<2> (recessive) PMID:17246190; 2 more
- l(3)S036912: l(3)S036912<S036912> (recessive) PMID:9409831; l(3)S036912<S036912> (recessive)
- l(3)S090001: l(3)S090001<S090001> (recessive); l(3)S090001<S090001> (recessive) PMID:9409831
- l(3)j6C3: l(3)j6C3<j6C3> (recessive)
- l(3)SH140: l(3)SH140<SH140> (recessive)
- l(2)k05722: l(2)k05722<k05722> (recessive); l(2)k05722<k05722> (recessive) PMID:10471706
- l(2)SH0637: l(2)SH0637<SH0637> (recessive)
- l(3)95Ay: l(3)95Ay<F1.19> (recessive)
- CG33228: CG33228<SH0542> (recessive); CG33228<SH0542> (recessive) PMID:17318176; CG33228<CB-6312-3> (recessive) PMID:17318176; 2 more
- fs(1)M20: fs(1)M20<2> (rescuable maternal effect); fs(1)M20<1> (rescuable maternal effect)
- l(3)98Fa: l(3)98Fa<3-11E> (recessive) PMID:8005412
- Mod(var)E1047: Mod(var)E1047<E1047> (recessive) PMID:11901117
- l(2)SH0126: l(2)SH0126<SH0126> (recessive)
- CS3-4 (Calcineurin suppressor, chromosome 3, group 4): CS3-4<unspecified> (recessive) PMID:12019233
- l(2)SH0822: l(2)SH0822<SH0822> (recessive)
- l(2)46Cd (lethal (2) 46Cd): l(2)46Cd<433> PMID:8056304
- AdoR: AdoR<MI01202> PMID:25824290
- l(1)9Ee: l(1)9Ee<1> (recessive) PMID:17246184; l(1)9Ee<1> (recessive) PMID:3080355
- l(2)SH1404: l(2)SH1404<SH1404> (recessive)
- l(2)SH0200: l(2)SH0200<SH0200> (recessive)
- gkt: Tdp1<A12> (embryonic stage, recessive) PMID:15556867; Tdp1<G85> (larval stage, recessive) PMID:15556867; Tdp1<A12> (larval stage, recessive) PMID:15556867; 1 more
- Pburs (Partner of Bursicon): Pburs<7> (recessive) PMID:408228
- sca: sca<KX2> (recessive) PMID:28305666; sca<109-68> (recessive); sca<KX2> (recessive) PMID:2125959
- l(2)SH1719: l(2)SH1719<SH1719> (recessive)
- l(3)S085009: l(3)S085009<S085009> (recessive)
- Wow: Wow<γb> (recessive) PMID:9747711
- prod: prod<k08810> (recessive) PMID:10471706
- Gli: Gli<1> (recessive); Gli<AE2Δ45> PMID:7539719; Gli<AE2Δ45> PMID:12782681; 6 more
- Me: Me<3> (recessive); Me<65d> (recessive); Me<1> (recessive)
- l(2)SH1033: l(2)SH1033<SH1033> (recessive)
- l(2)SH2262: l(2)SH2262<SH2262> (recessive)
- l(2)SH0167: l(2)SH0167<SH0167> (recessive)
- l(2)SH0531: l(2)SH0531<SH0531> (recessive)
- l(1)em5: l(1)em5<em5> (recessive) PMID:10791978
- Ace: Ace<1> (recessive) PMID:821817; Ace<1> (recessive) PMID:1629220; Ace<1> (recessive) PMID:8730103; 34 more
- l(2)SH0569: l(2)SH0569<SH0569> (recessive)
- l(3)S045230: l(3)S045230<S045230> (recessive); l(3)S045230<S045230> (recessive) PMID:9409831
- Gld: Gld<n4> PMID:3095179; Gld<n3> PMID:3095179; Gld<n5> PMID:3095179; 1 more
- qs: qs<unspecified> (male) PMID:3996753; qs<2> (recessive) PMID:2116788; qs<1> (recessive); 1 more
- l(2)SH2046: l(2)SH2046<SH2046> (recessive)
- l(3)05822 (lethal (3) 05822): l(3)05822<05822> (recessive) PMID:9584098
- l(2)27Db: l(2)27Db<1> PMID:2108904
- eyg: eyg<54A3> PMID:14702038; eyg<P20MD1> PMID:14702038; eyg<PxA1> (recessive) PMID:14702038
- E(z): E(z)<28> (recessive, heat sensitive) PMID:2341036; E(z)<61> (recessive, heat sensitive) PMID:8467801; E(z)<28> (maternal effect, recessive, heat sensitive) PMID:2341036; 19 more
- sqd: sqd<j4B4> (recessive) PMID:10471706; sqd<j4B4> (recessive) PMID:8978055; sqd<j8E7> (recessive) PMID:10471706; 7 more
- l(3)73Bh: l(3)73Bh<40> (recessive); l(3)73Bh<10> (recessive)
- Rac1: Rac1<V12.hs> PMID:7720592
- Oli: Oli<Δ9> PMID:22796650
- dve: dve<ND369> (recessive) PMID:22192913; dve<k06515> (recessive); dve<01493> (recessive); 5 more
- l(3)S117708b: l(3)S117708b<S117708b> (recessive) PMID:9409831
- l(1)G0260: l(1)G0260<G0260> (pharate adult stage); l(1)G0260<G0260> (pupal stage)
- l(1)ESHS21: l(1)ESHS21<1> (recessive) PMID:3923338
- cni: cni<unspecified> (maternal effect) PMID:2123463
- rod: rod<X-1> (recessive)
- l(3)84Fl: l(3)84Fl<1> PMID:1901816
- Treh: Treh<MI05512> PMID:25824290
- l(2)SH2049: l(2)SH2049<SH2049> (recessive)
- Su(tor)2-48: Su(tor)2-48<1> (maternal effect, recessive) PMID:8384582
- Mob4: Mob4<EYΔL3> (first instar larval stage, recessive) PMID:20392941; Mob4<EYΔL3> (recessive, second instar larval stage) PMID:20392941; Mob4<EY23407> (recessive) PMID:20392941
- l(2)SH2169: l(2)SH2169<SH2169> (recessive)
- dmGlut: dmGlut<01810> (recessive) PMID:10471706
- RpL22-like: RpL22-like<k07136> PMID:32353187
- l(3)319.4: l(3)319.4<319.4> (recessive) PMID:7643388
- l(1)20Ah: l(1)20Ah<A2.25> (recessive) PMID:1996129
- sty: sty<518> (recessive) PMID:12019233; sty<S73> (recessive) PMID:10089881; sty<S88> (recessive) PMID:10089881; 1 more
- l(2)SH0955: l(2)SH0955<SH0955> (recessive)
- l(3)S011028: l(3)S011028<S011028> (recessive)
- l(2)k14403: l(2)k14403<k14403> (recessive) PMID:9491068
- l(1)18DEb: l(1)18DEb<8> (recessive) PMID:9136014; l(1)18DEb<11> (recessive) PMID:9136014; l(1)18DEb<12> (recessive) PMID:9136014; 13 more
- bnb: bnb<hs.PE> (heat sensitive) PMID:1551578
- Bap55: Bap55<LL05955> (recessive) PMID:22540035
- E2f1: E2f1<337> (recessive) PMID:7601349; E2f1<j3B1> (recessive); E2f1<E(Sev-CycE)3A> (recessive) PMID:10790398; 15 more
- l(3)L1459: l(3)L1459<L1459> (recessive) PMID:10471706; l(3)L1459<L1459> (recessive)
- vkg: vkg<k13802> (recessive) PMID:8725239; vkg<01209> (recessive) PMID:9584098; vkg<01209> (recessive) PMID:10471706; 19 more
- SMC1: SMC1<LL01162> PMID:18267091; SMC1<exc46> PMID:16207752
- l(3)S097405: l(3)S097405<S097405> (recessive) PMID:9409831
- hfp (half pint): hfp<EP3058> (recessive) PMID:11879639
- l(3)S125310b: l(3)S125310b<S125310b> (recessive) PMID:9409831
- Cdc27: Cdc27<S092309> (pharate adult stage, recessive) PMID:12953067; Cdc27<L7123> (recessive) PMID:10471706; Cdc27<L7123> (recessive); 2 more
